Organism: Homo sapiens
Source: Enrichr library HuBMAP ASCT plus B augmented w RNAseq Coexpression
Set type: marker genes of a cell type
Resource: https://hubmapconsortium.github.io/ccf-asct-reporter/

Genes (99):
- LIFR (LIF receptor subunit alpha)
- SOX9 (SRY-box transcription factor 9)
- TENM2 (teneurin transmembrane protein 2)
- LRP4 (LDL receptor related protein 4)
- ZFHX4 (zinc finger homeobox 4)
- PCDHB4 (protocadherin beta 4)
- CHST3 (carbohydrate sulfotransferase 3)
- CPE (carboxypeptidase E)
- PCDHGC3 (protocadherin gamma subfamily C, 3)
- NFASC (neurofascin)
- PLPP3 (phospholipid phosphatase 3)
- TRIM2 (tripartite motif containing 2)
- MYBPC1 (myosin binding protein C1)
- ZNF532 (zinc finger protein 532)
- PDGFRA (platelet derived growth factor receptor alpha)
- ISLR (immunoglobulin superfamily containing leucine rich repeat)
- LAMA2 (laminin subunit alpha 2)
- ANTXR1 (ANTXR cell adhesion molecule 1)
- TJP1 (tight junction protein 1)
- PAMR1 (peptidase domain containing associated with muscle regeneration 1)
- IGFBP5 (insulin like growth factor binding protein 5)
- DDR2 (discoidin domain receptor tyrosine kinase 2)
- EFS (embryonal Fyn-associated substrate)
- DCN (decorin)
- ANK2 (ankyrin 2)
- SPARCL1 (SPARC like 1)
- NFIB (nuclear factor I B)
- COL12A1 (collagen type XII alpha 1 chain)
- PTPRG (protein tyrosine phosphatase receptor type G)
- DDAH1 (dimethylarginine dimethylaminohydrolase 1)
- SGCD (sarcoglycan delta)
- FAM13C (family with sequence similarity 13 member C)
- PTN (pleiotrophin)
- YAP1 (Yes1 associated transcriptional regulator)
- CRYAB (crystallin alpha B)
- COL1A2 (collagen type I alpha 2 chain)
- MEGF10 (multiple EGF like domains 10)
- LMOD1 (leiomodin 1)
- PPP2R3A (protein phosphatase 2 regulatory subunit B''alpha)
- DKK3 (dickkopf Wnt signaling pathway inhibitor 3)
- KCNMA1 (potassium calcium-activated channel subfamily M alpha 1)
- DCLK1 (doublecortin like kinase 1)
- APOD (apolipoprotein D)
- PRKG1 (protein kinase cGMP-dependent 1)
- ARNT2 (aryl hydrocarbon receptor nuclear translocator 2)
- FSTL1 (follistatin like 1)
- NTM (neurotrimin)
- FIBIN (fin bud initiation factor homolog)
- HTRA1 (HtrA serine peptidase 1)
- HSPA12A (heat shock protein family A (Hsp70) member 12A)
- TMEM47 (transmembrane protein 47)
- FBXL7 (F-box and leucine rich repeat protein 7)
- RASL12 (RAS like family 12)
- PDZRN3 (PDZ domain containing ring finger 3)
- ANGPTL2 (angiopoietin like 2)
- LIMCH1 (LIM and calponin homology domains 1)
- EDNRA (endothelin receptor type A)
- LAMA4 (laminin subunit alpha 4)
- NTRK2 (neurotrophic receptor tyrosine kinase 2)
- PTPN21 (protein tyrosine phosphatase non-receptor type 21)
- EGFR (epidermal growth factor receptor)
- PHLDB1 (pleckstrin homology like domain family B member 1)
- POSTN (periostin)
- DST (dystonin)
- GJA1 (gap junction protein alpha 1)
- THY1 (Thy-1 cell surface antigen)
- COL16A1 (collagen type XVI alpha 1 chain)
- KIAA1217 (KIAA1217)
- FHOD3 (formin homology 2 domain containing 3)
- MPDZ (multiple PDZ domain crumbs cell polarity complex component)
- MAP1B (microtubule associated protein 1B)
- CAP2 (cyclase associated actin cytoskeleton regulatory protein 2)
- PCDH18 (protocadherin 18)
- ATP1A2 (ATPase Na+/K+ transporting subunit alpha 2)
- MXRA5 (matrix remodeling associated 5)
- CSPG4 (chondroitin sulfate proteoglycan 4)
- SVEP1 (sushi, von Willebrand factor type A, EGF and pentraxin domain containing 1)
- DPYSL3 (dihydropyrimidinase like 3)
- COL4A1 (collagen type IV alpha 1 chain)
- PRICKLE2 (prickle planar cell polarity protein 2)
- BOC (BOC cell adhesion associated, oncogene regulated)
- TNC (tenascin C)
- HSPB8 (heat shock protein family B (small) member 8)
- DAAM2 (dishevelled associated activator of morphogenesis 2)
- BGN (biglycan)
- KIAA1755 (KIAA1755)
- CDH11 (cadherin 11)
- TLN2 (talin 2)
- CACNA2D1 (calcium voltage-gated channel auxiliary subunit alpha2delta 1)
- CALD1 (caldesmon 1)
- FGF1 (fibroblast growth factor 1)
- PALLD (palladin, cytoskeletal associated protein)
- COL4A2 (collagen type IV alpha 2 chain)
- SEMA6D (semaphorin 6D)
- PRRX1 (paired related homeobox 1)
- TIMP3 (TIMP metallopeptidase inhibitor 3)
- THBS2 (thrombospondin 2)
- TACC2 (transforming acidic coiled-coil containing protein 2)
- PPP1R3C (protein phosphatase 1 regulatory subunit 3C)

Set: Inh L5-6 Pvalb Fam150B (id:323)
